memory
Homo sapiens, Harmonizome dataset GO Biological Process Annotations 2015

The activities involved in the mental information processing system that receives (registers), modifies, stores, and retrieves informational stimuli. The main stages involved in the formation and retrieval of memory are encoding (processing of received information by acquisition), storage (building a permanent record of received information as a result of consolidation) and retrieval (calling back the stored information and use it in a suitable way to execute a given task). (Gene Ontology, GO_0007613)

Link: http://amigo.geneontology.org/amigo/term/GO:0007613
Set type: biological process

Genes (91):
ABCA7, ADCY1, ADCY8, ADRB1, ATAD1, ATP1A3, BTBD9, CALB1, CAMK4, CHRNB2, CHST10, CNR1, COMT, CPEB3, CREB1, CRH, CRHR1, CRTC1, CTNS, CUX2, DBH, DRD1, DRD2, DRD4, EIF4EBP2,
FEN1, FGF13, GIP, GRIA1, GRIN1, GRIN2A, GRIN2B, GRM7, HRH1, HRH2, HRH3, HTR2A, IGF2, IL1RN, ITGA3, ITGA5, ITGA8, ITPR3, JPH3, KLK8, LRRN4, MDK, MECP2, MUSK, NETO1,
NGF, NQO2, NTAN1, NTF4, NTRK2, OXT, OXTR, PAIP2, PAK5, PDE4D, PJA2, PLA2G6, PLCB1, PLK2, PPP3CB, PRKCZ, PSEN1, PSEN2, PTEN, PTGS2, RASGRF1, RCAN2, RELN, RGS14, RIN1,
RPS6KB1, S100B, SERPINF1, SGK1, SHANK1, SHANK2, SHANK3, SLC17A7, SLC24A2, SLC6A4, SORCS3, SRF, TAC1, TACR1, TH, VLDLR
